GO term: cellular response to nocodazole
Species: Dictyostelium discoideum
Database: Gene Ontology annotations
Description: Any process that results in a change in state or activity of a cell (in terms of movement, secretion, enzyme production, gene expression, etc.) as a result of a nocodazole stimulus.
Identifier: GO:1904403
Parent terms: is a cellular response to ketone; is a cellular response to nitrogen compound; is a response to nocodazole
Aspect: biological process
Evidence codes: IMP mutant phenotype

Genes annotated directly (1):
- DDB_G0284167 (RNA recognition motif-containing protein RRM): acts upstream of or within, IMP PMID:27569394
